GO term: canonical NF-kappaB signal transduction
Species: Macaca mulatta
Database: Gene Ontology annotations
Description: An intracellular signaling cassette characterized by the I-kappaB-kinase (IKK)-dependent activation of NF-kappaB, also known as the canonical NF-kappaB signaling cascade. The cascade begins with activation of a trimeric IKK complex (consisting of catalytic kinase subunits IKKalpha and/or IKKbeta, and the regulatory scaffold protein NEMO) and ends with the regulation of transcription of target genes by NF-kappaB. In a resting state, NF-kappaB dimers are bound to I-kappaB proteins, sequestering NF-kappaB in the cytoplasm. Phosphorylation of I-kappaB targets I-kappaB for ubiquitination and proteasomal degradation, thus releasing the NF-kappaB dimers, which can translocate to the nucleus to bind DNA and regulate transcription. The canonical NF-kappaB pathway is mainly stimulated by proinflammatory cytokines such as IL-1beta, tumor necrosis factor (TNF)-alpha, antigen ligands, and toll-like receptors (TLRs).
Identifier: GO:0007249
Synonyms: canonical NF-kappaB signaling cascade; I-kappaB kinase/NF-kappaB cascade; I-kappaB kinase/NF-kappaB signal transduction; I-kappaB kinase/NF-kappaB signaling
Parent terms: is a intracellular signaling cassette
Aspect: biological process
Evidence codes: IBA biological aspect of ancestor; IEA electronic annotation

Genes annotated directly: involved in, IEA (24):
IRAK2 BCL3 RIPK1 CREBBP TRAF6 NFKBIA IKBKG NOD2 IKBKB CARD11 BIRC2 NLRC3 TRIM8 MAP3K7 IRAK1 TAB3 BIRC3 NPM1 TAB1 EP300 CHUK TAB2 TRADD RIPK2

Genes annotated directly: involved in, IBA; IEA (4):
NFKB1, RELA, TLR7, TLR9

Genes annotated directly: involved in, IBA (4):
- REL (REL proto-oncogene, NF-kB subunit)
- RELB (RELB proto-oncogene, NF-kB subunit)
- TLR8 (toll like receptor 8)
- LOC714689
